Gene set: mitochondrial RNA processing
Species: Homo sapiens
Database: Harmonizome dataset GO Biological Process Annotations 2025
Description: The conversion of a primary RNA molecule transcribed from a mitochondrial genome into one or more mature RNA molecules; occurs in the mitochondrion. (Gene Ontology, GO_0000963)
Link: http://amigo.geneontology.org/amigo/term/GO:0000963
Set type: biological process
Association: gene-biological process associations from curated gene annotations
Measurement: association by literature curation

Genes (12):
ELAC2 FASTK FASTKD1 FASTKD2 FASTKD3 FASTKD4 FASTKD5 MTPAP PNPT1 SUPV3L1 TRMT10C TRMT61B
